# cellular response to iron ion

Organism: Canis lupus familiaris
Source: Gene Ontology annotations
Aspect: biological process
Evidence codes: IEA electronic annotation

Any process that results in a change in state or activity of a cell (in terms of movement, secretion, enzyme production, gene expression, etc.) as a result of an iron ion stimulus.

Genes annotated directly (2):
- B2M (beta-2-microglobulin): involved in, IEA
- TFR2 (transferrin receptor 2): involved in, IEA

Identifier: GO:0071281
Synonyms: cellular response to iron
Parent terms: is a response to iron ion; is a cellular response to metal ion
